Organism: Homo sapiens
Source: Enrichr library GO Biological Process 2026
Set type: genes annotated to a Gene Ontology biological process
Resource: http://www.geneontology.org/

Genes (51):
ADCY8, ADIPOQ, APOA2, CYP7A1, EIF2B1, EIF2B2, EIF2B3, EIF2B4, EIF2B5, ERN1, GAS6, GCK, GCKR, GPER1, GPLD1, GYS2, HNF4A, IGF1R, IRS2, KCNB1, LIN28A, LPL, MAFA, NEUROD1, OGT,
PAX2, PCK1, PCK2, PFKL, PRKAA1, PRKAA2, PRKACA, RACK1, RPTOR, SELENOS, SELENOT, SLC30A8, SLC39A14, SOX4, TCF7L2, THBS1, TRA2B, UCP2, UNC13B, USF1, USF2, VAMP2, XBP1, ZBED3, ZBTB20,
ZNF236

Set: Response to Glucose (GO:0009749)
